protein-pyridoxal-5-phosphate linkage via peptidyl-N6-pyridoxal phosphate-L-lysine
Rattus norvegicus, Gene Ontology annotations

The modification of peptidyl-lysine to form N6-pyridoxal phosphate-L-lysine.

Identifier: GO:0018272
Parent terms: is a peptidyl-lysine modification; is a protein-pyridoxal-5-phosphate linkage
Aspect: biological process
Evidence codes: ISS sequence or structural similarity

Genes annotated directly (1):
- Cth (cystathionine gamma-lyase): involved in, ISS
